GO0004089 carbonate dehydratase activity
Homo sapiens, miEAA, miRWalk GO mature

microRNAs (20):
hsa-miR-19b-3p, hsa-miR-335-5p, hsa-let-7e-5p, hsa-miR-192-5p, hsa-miR-26b-5p, hsa-miR-1-3p, hsa-miR-26a-5p, hsa-miR-18a-5p, hsa-miR-9-5p, hsa-miR-16-5p, hsa-miR-132-3p, hsa-miR-103a-3p, hsa-miR-99b-3p, hsa-miR-374b-5p, hsa-let-7b-5p, hsa-miR-215-5p, hsa-miR-98-5p, hsa-miR-92a-3p, hsa-miR-124-3p, hsa-miR-142-3p
